# WRKY46 binding targets

Organism: Arabidopsis thaliana
Source: Plant Cistrome DAP-seq (O'Malley et al. 2016)
Assay: DAP-seq on PCR-amplified, unmethylated leaf genomic DNA
Peaks: 145
Target rule: peak summit from 1,000 bp upstream to 200 bp downstream of the gene start

Genes with a peak near their start (45):
CNGC3, AT1G19380, AT1G65210, AT1G65486, AT5G11970, LHT7, LOV1, NTMC2T4, ATB' GAMMA, MVD1, IWS1, VSR6, AGP6, AT2G40113, AT1G07175, DABB1, LUH, AT1G02360, AT1G10180, CHI, AT2G15780, AT5G39770, TBL30, AT1G51860, AT2G37820,
PR4, AT2G01010, AT3G04721, CYP76C7, PSK6, GLTP3, AT2G08986, AT2G39980, AT3G41979, CRK10, AT2G34930, AT2G04740, AT1G14990, AT1G23510, AT2G01023, AT3G42550, AT1G51370, AT2G16586, VSR5, CYP705A20

Family: WRKY
Product: WRKY DNA-binding protein 46
GEO sample: GSM1925719
